adenine metabolic process
Candida parapsilosis CDC317, Gene Ontology annotations

The chemical reactions and pathways involving adenine, 6-aminopurine, one of the five main bases found in nucleic acids and a component of numerous important derivatives of its corresponding ribonucleoside, adenosine.

Identifier: GO:0046083
Synonyms: adenine metabolism
Parent terms: is a purine nucleobase metabolic process
Child terms with annotated genes: adenine biosynthetic process (2)
Aspect: biological process
Evidence codes: IEA electronic annotation

Genes annotated directly (1):
- ADE4 (amidophosphoribosyltransferase): acts upstream of or within, IEA

Further genes annotated to more specific terms (2):
- MET6 (5-methyltetrahydropteroyltriglutamate-homocysteine S-methyltransferase)
- ADE1 (phosphoribosylaminoimidazolesuccinocarboxamide synthase)
